Organism: Homo sapiens
Source: Probes & Drugs

Targets (4):
- TRXR: biochemical pActivity 6.0
- TXNRD1 (thioredoxin reductase 1): biochemical pActivity 4.3
- TXNRD2 (thioredoxin reductase 2): biochemical pActivity 4.3
- TXNRD3 (thioredoxin reductase 3): biochemical pActivity 4.3

Compound: PD128926
